Anhydrotic Ectodermal Dysplasias
Homo sapiens, DisGeNET, all sources

UMLS: C1706004
Class: Congenital Abnormality

Score 0.3 or more (4):
GJB6, RHOA, ITGB4, BMS1

Score 0.1 to 0.3 (4):
- EDA (ectodysplasin A)
- NFKBIA (NFKB inhibitor alpha)
- WNT10A (Wnt family member 10A)
- TP63 (tumor protein p63)

Score below 0.1, mostly text-mined (21):
IKBKG, EDAR, ORAI1, TRAF6, EDARADD, CTNNB1, EFNB1, ELANE, GFI1, GH1, IFNG, IFNGR1, STAT1, STIM1, TNF, CXCR4, NR4A3, MADCAM1, HAND2, TAB2, LEF1
